# gynecomastia

Organism: Homo sapiens
Source: Alliance of Genome Resources disease annotations
Evidence codes: IEA electronic annotation

A disorder of sexual development that is characterized by enlargement or swelling of male breast tissue resulting from elevated male estrogen levels or imbalanced estrogen and testosterone levels.

Associated genes (3):
- HSD17B3 (hydroxysteroid 17-beta dehydrogenase 3): implicated via orthology, IEA based on IFA38 (Sce)
- HSD17B12 (hydroxysteroid 17-beta dehydrogenase 12): implicated via orthology, IEA based on IFA38 (Sce)
- HSDL1 (hydroxysteroid dehydrogenase like 1): implicated via orthology, IEA based on IFA38 (Sce)

Further genes annotated to more specific terms (4):
CYP19A1, HDAC8, HSD17B4, LAS1L

Identifier: DOID:12698
Synonyms: Adolescent Gynecomastia; Male Breast Enlargement
Parent terms: is a disorder of sexual development; is a breast disease
Child terms with annotated genes: Wilson-Turner syndrome (2); aromatase excess syndrome (1); 17-beta hydroxysteroid dehydrogenase 3 deficiency (2)
